Disease: Receptive language delay
Species: Homo sapiens
Database: DisGeNET, all sources
UMLS: C0454642
Class: Mental or Behavioral Dysfunction

Score 0.1 to 0.3 (9):
- DYRK1A (dual specificity tyrosine phosphorylation regulated kinase 1A)
- GNAO1 (G protein subunit alpha o1)
- PAK1 (p21 (RAC1) activated kinase 1)
- UBB (ubiquitin B)
- AUTS2 (activator of transcription and developmental regulator AUTS2)
- MSTO1 (misato mitochondrial distribution and morphology regulator 1)
- GRHL3 (grainyhead like transcription factor 3)
- FOXP2 (forkhead box P2)
- FLCN (folliculin)
